# Neurodevelopmental Disorders

Organism: Rattus norvegicus
Source: Rat Genome Database disease ontology annotations
Further genes annotated only to more specific terms: 2572
Evidence codes: ISO sequence orthology

These are a group of conditions with onset in the developmental period. The disorders typically manifest early in development, often before the child enters grade school, and are characterized by developmental deficits that produce impairments of personal, social, academic, or occupational functioning. (From DSM-V).

Genes annotated directly (586):
- Aaas: ISO from ClinVar PMID:11062474
- Aatk: ISO from ClinVar PMID:25741868
- Abhd16a: ISO from ClinVar PMID:25741868
- Abi2: ISO from ClinVar PMID:25741868
- Acadm: ISO from ClinVar PMID:11263545; ISO from ClinVar PMID:11346377
- Actb: ISO from ClinVar PMID:25741868
- Actg1: ISO from ClinVar PMID:22366783
- Adcy5: ISO from CTD PMID:28191889
- Adcy9: ISO from ClinVar PMID:25741868
- Add1 (adducin 1): ISO from ClinVar PMID:25741868
- Add3: ISO from ClinVar PMID:25741868
- Adgrv1: ISO from ClinVar PMID:25741868
- Adnp: ISO from CTD PMID:28191889
- Afg2a: ISO from ClinVar PMID:25741868
- Ago1: ISO from ClinVar PMID:25741868
- Ago2: ISO from ClinVar PMID:25741868
- Agrn: ISO from ClinVar PMID:25741868
- Ahdc1: ISO from ClinVar PMID:25741868
- Ajap1: ISO from ClinVar PMID:25741868
- Akt3: ISO from ClinVar PMID:22729224
- Aldh1l2: ISO from ClinVar PMID:25741868
- Aldh7a1: ISO from ClinVar PMID:16491085
- Alg13: ISO from CTD PMID:29942082
- Alg8: ISO from ClinVar PMID:25741868
- Alkbh8: ISO from ClinVar PMID:25741868
- Alpk3: ISO from ClinVar PMID:21441111
- Ank2: ISO from ClinVar PMID:18790697; ISO from CTD PMID:28191889
- Ank3: ISO from ClinVar PMID:25741868
- Ankrd11 (ankyrin repeat domain 11): ISO from ClinVar PMID:25741868; ISO from CTD PMID:28191889
- Ap1g1: ISO from ClinVar PMID:25741868
- Ap2m1: ISO from ClinVar PMID:25741868
- Ap2s1: ISO from ClinVar PMID:25741868
- Ap4s1: ISO from ClinVar PMID:16199547
- Arfgef1: ISO from ClinVar PMID:25741868
- Arfgef3: ISO from ClinVar PMID:25741868
- Arhgap32: ISO from ClinVar PMID:25741868
- Arhgap35: ISO from ClinVar PMID:25741868
- Arhgap6: ISO from ClinVar PMID:25741868
- Arhgef6: ISO from ClinVar PMID:11017088; ISO from ClinVar PMID:18414213
- Arid1a: ISO from ClinVar PMID:25741868
- Arid1b (AT-rich interaction domain 1B): ISO from ClinVar PMID:25674384; ISO from CTD PMID:28191889
- Arid2: ISO from ClinVar PMID:25741868
- Ash1l: ISO from ClinVar PMID:25741868; ISO from CTD PMID:28191889
- Asl: ISO from ClinVar PMID:25741868
- Asxl2: ISO from ClinVar PMID:25741868
- Asxl3: ISO from ClinVar; ISO from CTD PMID:28191889
- Atg4d: ISO from ClinVar PMID:25741868
- Atp11a: ISO from ClinVar PMID:25741868
- Atp1a3: ISO from ClinVar PMID:15260953
- Atp2b1: ISO from ClinVar PMID:25741868
- Atp2b2: ISO from ClinVar PMID:25741868
- Atp2b3: ISO from ClinVar PMID:25741868
- Atp6v1a: ISO from ClinVar PMID:25741868
- Atp7a (ATPase copper transporting alpha): ISO from ClinVar PMID:25741868
- Atp7b: ISO from ClinVar PMID:14962673
- Atrx: ISO from ClinVar PMID:25741868
- Atxn2l: ISO from ClinVar PMID:25741868
- Auts2: ISO from ClinVar PMID:25741868
- Bap1: ISO from ClinVar PMID:25741868
- Baz2b: ISO from ClinVar PMID:25741868
- Bbs9: ISO from ClinVar PMID:25741868
- Bcorl1 (BCL6 co-repressor-like 1): ISO from ClinVar PMID:25741868
- Bicra: ISO from ClinVar PMID:25741868
- Blm: ISO from ClinVar PMID:23129629
- Bmal1: ISO from ClinVar PMID:25741868
- Braf: ISO from ClinVar PMID:16439621
- Brat1: ISO from ClinVar PMID:16199547
- Brd4: ISO from ClinVar PMID:25741868
- Brpf1 (bromodomain and PHD finger containing, 1): ISO from ClinVar PMID:25741868
- Brsk2: ISO from ClinVar PMID:25741868
- Brwd3: ISO from ClinVar PMID:25741868
- Btbd2: ISO from ClinVar PMID:25741868
- Bub1b: ISO from ClinVar PMID:25741868
- C5h1orf174: ISO from ClinVar PMID:25741868
- Ca6 (carbonic anhydrase 6): ISO from ClinVar PMID:25741868
- Cacna1a (calcium voltage-gated channel subunit alpha1 A): ISO from ClinVar PMID:25741868
- Cacna1b: ISO from ClinVar PMID:25741868
- Cacna1c: ISO from ClinVar PMID:25741868
- Cacna1g: ISO from ClinVar PMID:25741868
- Cacna2d1: ISO from ClinVar PMID:25741868
- Cacna2d3: ISO from CTD PMID:28191889
- Cacng2: ISO from ClinVar PMID:25741868
- Camk2a: ISO from ClinVar PMID:25741868
- Camk2b: ISO from ClinVar PMID:25741868
- Camk2d: ISO from ClinVar PMID:25741868
- Camk2g: ISO from ClinVar PMID:25741868
- Camta1: ISO from ClinVar PMID:25741868
- Capza2: ISO from ClinVar PMID:25741868
- Carm1: ISO from ClinVar PMID:25741868
- Cask: ISO from ClinVar PMID:25741868; ISO from CTD PMID:28191889
- Casr: ISO from ClinVar PMID:25741868
- Cbx1: ISO from ClinVar PMID:25741868
- Cc2d2a: ISO from ClinVar PMID:19574260
- Ccdc15: ISO from ClinVar PMID:25741868
- Cdc42: ISO from ClinVar PMID:25741868
- Cdc42bpb (CDC42 binding protein kinase beta): ISO from ClinVar PMID:25741868; ISO from CTD PMID:28191889
- Cdh23: ISO from ClinVar PMID:25741868
- Cdk13: ISO from ClinVar PMID:25741868
- Cdk16: ISO from ClinVar PMID:25741868
- Cdk19: ISO from ClinVar PMID:25741868
- Cdkl5 (cyclin-dependent kinase-like 5): ISO from CTD PMID:29942082
- Celf2: ISO from ClinVar PMID:25741868
- Celf4 (CUGBP, Elav-like family member 4): ISO from ClinVar PMID:25741868
- Cert1: ISO from CTD PMID:28191889
- Champ1: ISO from ClinVar PMID:25741868
- Chd1: ISO from ClinVar PMID:25741868
- Chd2: ISO from ClinVar PMID:25741868; ISO from CTD PMID:29942082
- Chd3 (chromodomain helicase DNA binding protein 3): ISO from ClinVar PMID:25741868
- Chd5: ISO from ClinVar PMID:25741868
- Chd7: ISO from ClinVar PMID:22033296
- Chd8: ISO from ClinVar PMID:23160955
- Chd9: ISO from ClinVar PMID:25741868
- Cic: ISO from ClinVar PMID:25741868
- Clcn3 (Cl-/H+ antiporter 3): ISO from ClinVar PMID:24033266
- Clcn4: ISO from ClinVar PMID:25741868
- Cldn5: ISO from ClinVar PMID:36477332
- Cln5: ISO from ClinVar PMID:25741868
- Cln6: ISO from ClinVar PMID:25741868
- Cltc: ISO from ClinVar PMID:25741868
- Cnksr1: ISO from ClinVar PMID:25741868
- Cnksr2: ISO from ClinVar PMID:25741868
- Cnot1: ISO from ClinVar PMID:25741868
- Cnot2: ISO from ClinVar PMID:25741868
- Cnot9: ISO from ClinVar PMID:25741868
- Cntnap2 (contactin associated protein 2): ISO PMID:28572274
- Cog4: ISO from ClinVar PMID:25741868
- Col12a1 (collagen type XII alpha 1 chain): ISO from ClinVar PMID:25741868
- Col1a2: ISO from ClinVar PMID:15241796
- Col6a2: ISO from ClinVar PMID:25741868
- Cpsf6: ISO from ClinVar PMID:25741868
- Crebbp: ISO from ClinVar PMID:25741868
- Crmp1: ISO from ClinVar PMID:25741868
- Csnk1g1: ISO from ClinVar PMID:25741868
- Csnk2b: ISO from ClinVar PMID:25741868
- Ctnnb1: ISO from ClinVar PMID:23033978; ISO from CTD PMID:28191889
- Ctnnd2: ISO from ClinVar PMID:25741868
- Ctr9: ISO from ClinVar PMID:17576681
- Ctsf: ISO from ClinVar PMID:25741868
- Cubn: ISO from ClinVar PMID:25741868
- Cul3: ISO from ClinVar PMID:25741868; ISO from CTD PMID:28191889
- Cux1: ISO from ClinVar PMID:25741868
- Dcx: ISO from ClinVar PMID:18414213
- Ddx17: ISO from ClinVar PMID:25741868
- Ddx23: ISO from ClinVar PMID:25741868
- Ddx3x: ISO from ClinVar PMID:25741868; ISO from CTD PMID:28191889
- Ddx54: ISO from ClinVar; ISO from ClinVar PMID:31256877
- Dennd5b: ISO from ClinVar PMID:25741868
- Dhx16 (DEAH-box helicase 16): ISO from ClinVar PMID:37664979
- Dhx37: ISO from ClinVar PMID:26539891
- Dicer1: ISO from ClinVar PMID:25741868
- Dip2c: ISO from ClinVar PMID:25741868
- Dis3l2: ISO from ClinVar PMID:25741868
- Dlg4: ISO from ClinVar PMID:25741868; ISO from CTD PMID:28191889
- Dlgap1: ISO from CTD PMID:28191889
- Dmxl2 (Dmx-like 2): ISO from ClinVar PMID:25248098
- Dnah14: ISO from ClinVar PMID:25741868
- Dnm1: ISO from CTD PMID:29942082
- Dnmt3a: ISO from ClinVar PMID:24614070
- Dock4: ISO from ClinVar PMID:25741868
- Dock8: ISO from CTD PMID:28191889
- Drg1: ISO from ClinVar PMID:25741868
- Dscam: ISO from CTD PMID:28191889
- Dync1h1: ISO from ClinVar PMID:25741868
- Dyrk1a: ISO from ClinVar PMID:25741868; ISO from CTD PMID:28191889
- Ebf3: ISO from ClinVar PMID:25741868
- Echs1: ISO from ClinVar PMID:25741868
- Eef1a2: ISO from ClinVar PMID:25741868; ISO from CTD PMID:29942082
- Eef1d: ISO from ClinVar PMID:25741868
- Eftud2: ISO from ClinVar PMID:25741868
- Ehmt1: ISO from ClinVar PMID:25741868
- Eif4a2: ISO from ClinVar PMID:25741868
- Eif5a: ISO from ClinVar PMID:25741868
- Ep300: ISO from ClinVar PMID:25741868
- Ep400: ISO from ClinVar PMID:25741868
- Exosc9: ISO from ClinVar PMID:25741868
- Ezh1 (enhancer of zeste 1 polycomb repressive complex 2 subunit): ISO from ClinVar PMID:25741868
- Ezh2: ISO from ClinVar PMID:25741868
- Fam120a: ISO from ClinVar PMID:25741868
- Fanca: ISO from ClinVar PMID:25741868
- Fance: ISO from ClinVar PMID:25741868
- Fat4: ISO from ClinVar PMID:25741868
- Fbn1: ISO from ClinVar PMID:25741868
- Fbp2: ISO from ClinVar PMID:25741868
- Fbrsl1: ISO from ClinVar PMID:25741868
- Fbxo11: ISO from ClinVar PMID:25741868
- Fbxw7: ISO from ClinVar PMID:25741868
- Fcsk: ISO from ClinVar PMID:25741868
- Fem1c: ISO from ClinVar PMID:25741868
- Fezf2: ISO from ClinVar PMID:25741868
- Fgf13: ISO from ClinVar PMID:25741868
- Flna: ISO from ClinVar PMID:25741868
- Foxg1: ISO from ClinVar PMID:25741868; ISO from CTD PMID:29942082
- Foxp1: ISO from ClinVar PMID:25741868; ISO from CTD PMID:28191889
- Foxp3: ISO from ClinVar PMID:11137993
- Foxp4 (forkhead box P4): ISO from ClinVar PMID:25741868
- Fra10ac1: ISO from ClinVar PMID:25741868
- Frmpd4: ISO from ClinVar PMID:25741868
- Fryl: ISO from ClinVar PMID:25741868
- Gabrb2: ISO from CTD PMID:29942082
- Gabrb3: ISO from CTD PMID:29942082
- Gata3: ISO from ClinVar PMID:25741868
- Gatad2a: ISO from ClinVar PMID:25741868
- Gba1: ISO from ClinVar PMID:10796875
- Gba2: ISO from ClinVar PMID:25741868
- Gbp5: ISO from ClinVar PMID:25741868
- Gdf11: ISO from ClinVar PMID:25741868
- Gdpd3: ISO from ClinVar PMID:25741868
- Gigyf1 (GRB10 interacting GYF protein 1): ISO from ClinVar PMID:25741868
- Gigyf2: ISO from CTD PMID:28191889
- Gjb2: ISO from ClinVar PMID:10376574
- Gldc: ISO from ClinVar PMID:25741868
- Gnai1: ISO from ClinVar PMID:25741868
- Gnao1: ISO from CTD PMID:29942082
- Gnb1 (G protein subunit beta 1): ISO from ClinVar PMID:24033266; ISO from ClinVar PMID:25741868
- Gria1: ISO from ClinVar PMID:25741868
- Gria2: ISO from ClinVar PMID:25741868
- Gria3: ISO from ClinVar PMID:25741868
- Grid1: ISO from ClinVar PMID:23625947; ISO from ClinVar PMID:25741868
- Grid2: ISO from ClinVar PMID:25741868
- Grin1: ISO from ClinVar PMID:25741868
- Grin2a: ISO from ClinVar PMID:25741868
- Grin2b (glutamate ionotropic receptor NMDA type subunit 2B): ISO from ClinVar PMID:25741868; ISO from CTD PMID:28191889
- Grin3b: ISO from ClinVar PMID:25741868
- Gripap1: ISO from ClinVar PMID:25741868
- Gtf3c3: ISO from ClinVar PMID:25741868
- H1f4: ISO from ClinVar PMID:25741868
- H3f3a: ISO from ClinVar PMID:25741868
- H3f3b (H3.3 histone B): ISO from ClinVar PMID:25741868
- H4cl1: ISO from ClinVar PMID:25741868
- Hcn1 (hyperpolarization-activated cyclic nucleotide-gated potassium channel 1): ISO from ClinVar; ISO from ClinVar PMID:25741868
- Hdac8: ISO from ClinVar PMID:25741868
- Hectd1: ISO from ClinVar PMID:25741868
- Hecw2: ISO from ClinVar PMID:25741868
- Herc1: ISO from ClinVar PMID:25741868
- Hira (histone cell cycle regulator): ISO from ClinVar PMID:25363760
- Hivep3: ISO from ClinVar PMID:25741868; ISO from CTD PMID:28191889
- Hk1: ISO from ClinVar PMID:25741868
- Hmgb1: ISO from ClinVar PMID:25741868
- Hnrnpd: ISO from ClinVar PMID:25741868
- Hnrnpr: ISO from ClinVar PMID:25741868
- Hnrnpu: ISO from ClinVar PMID:25741868; ISO from CTD PMID:29942082
- Igf1: ISO from CTD PMID:34632857
- Igf1r: ISO from ClinVar PMID:25741868
- Ighmbp2: ISO from ClinVar PMID:25741868
- Ilf2: ISO from CTD PMID:28191889
- Impdh2: ISO from ClinVar PMID:25741868
- Iqsec2: ISO from ClinVar PMID:25741868; ISO from CTD PMID:29942082
- Itfg2: ISO from ClinVar PMID:25741868
- Itih6: ISO from ClinVar PMID:25741868
- Itpr1: ISO from ClinVar PMID:10664581; ISO from CTD PMID:28191889
- Itsn1: ISO from ClinVar PMID:25741868
- Jakmip2: ISO from ClinVar PMID:25741868
- Jmjd1c: ISO from ClinVar PMID:25741868
- Kalrn: ISO from ClinVar PMID:25741868
- Kank1: ISO from ClinVar PMID:25741868
- Kansl3: ISO from ClinVar PMID:25741868
- Kat6a: ISO from ClinVar PMID:25741868
- Kat6b: ISO from ClinVar PMID:25741868
- Katnal2: ISO from CTD PMID:28191889
- Kcna2: ISO from ClinVar PMID:15694325; ISO from ClinVar PMID:25741868
- Kcnb1 (potassium voltage-gated channel subfamily B member 1): ISO from ClinVar PMID:28492532
- Kcnd2: ISO from ClinVar PMID:19171772
- Kcnh1 (potassium voltage-gated channel subfamily H member 1): ISO from ClinVar PMID:25741868; ISO from CTD PMID:29942082
- Kcnq2: ISO from ClinVar PMID:14534157; ISO from CTD PMID:29942082
- Kcnt1: ISO from ClinVar PMID:25326635
- Kdm2a: ISO from ClinVar PMID:25741868
- Kdm2b: ISO from ClinVar PMID:25741868
- Kdm3b: ISO from ClinVar PMID:25741868
- Kdm4b: ISO from ClinVar PMID:25741868
- Kdm5b: ISO from ClinVar PMID:25741868
- Kdm5c: ISO from ClinVar PMID:25741868
- Kdm6a: ISO from ClinVar PMID:23076834
- Kiaa0586: ISO from ClinVar PMID:25741868
- Kif11 (kinesin family member 11): ISO from ClinVar PMID:25741868
- Kif21b (kinesin family member 21B): ISO from ClinVar PMID:25741868
- Klf7: ISO from ClinVar PMID:17434132
- Klhl20: ISO from ClinVar PMID:25741868
- Kmt2a: ISO from ClinVar PMID:22795537; ISO from CTD PMID:28191889
- Kmt2b: ISO from ClinVar PMID:25741868
- Kmt2c: ISO from ClinVar PMID:25741868; ISO from CTD PMID:28191889
- Kmt2d: ISO from ClinVar PMID:20711175
- Kmt2e: ISO from ClinVar PMID:25741868; ISO from CTD PMID:28191889
- Kmt5b: ISO from CTD PMID:28191889
- Las1l: ISO from ClinVar PMID:25741868
- Lhx2: ISO from ClinVar PMID:25741868
- Lman2l: ISO from ClinVar PMID:25741868
- Lmbrd2: ISO from ClinVar PMID:25741868
- Lmnb2: ISO from ClinVar PMID:25741868
- Lmx1b: ISO from CTD PMID:20199424; ISO from ClinVar PMID:25741868
- Lonp1: ISO from ClinVar PMID:25741868
- Lrch2: ISO from ClinVar PMID:25741868
- Ltbp4: ISO from ClinVar PMID:28492532
- Ltn1: ISO from ClinVar PMID:25741868
- Lztr1: ISO from ClinVar PMID:24362817
- Macf1: ISO from ClinVar PMID:25741868
- Magel2: ISO from ClinVar PMID:25473036
- Map2k4: ISO from ClinVar PMID:25741868
- Map3k15: ISO from ClinVar PMID:25741868
- Mapk8ip3: ISO from ClinVar PMID:25741868
- Mapkapk2: ISO from ClinVar PMID:25741868
- Mark2: ISO from ClinVar PMID:25741868
- Mast3 (microtubule associated serine/threonine kinase 3): ISO from ClinVar PMID:25741868
- Mast4: ISO from ClinVar PMID:25741868
- Mbd5 (methyl-CpG binding domain protein 5): ISO PMID:23422940; ISO from ClinVar PMID:25741868
- Mboat7: ISO from ClinVar PMID:25741868
- Mcm6: ISO from ClinVar PMID:25741868
- Mctp1: ISO from ClinVar PMID:25741868
- Me2: ISO from ClinVar PMID:25741868
- Mecp2: ISO from ClinVar PMID:10767337; ISO from CTD PMID:28191889
- Med12: ISO from ClinVar PMID:25741868
- Med13: ISO from ClinVar PMID:25741868
- Med13l: ISO from ClinVar PMID:25712080; ISO from CTD PMID:28191889
- Med14: ISO from ClinVar PMID:25741868
- Med25: ISO from ClinVar PMID:25741868
- Mef2c: ISO from ClinVar PMID:20513142; ISO from CTD PMID:29942082
- Mettl27 (methyltransferase like 27): ISO from ClinVar PMID:25741868
- Micu1: ISO from ClinVar PMID:24336167
- Morc2: ISO from ClinVar PMID:25741868
- Mtor: ISO from ClinVar PMID:25741868
- Mtr: ISO from ClinVar PMID:25741868
- Mtrfr: ISO from ClinVar PMID:25741868
- Mycbp2: ISO from ClinVar PMID:25741868; ISO PMID:36200388
- Myh10: ISO from ClinVar PMID:25003005
- Myrf: ISO from ClinVar PMID:25741868
- Myt1l: ISO from ClinVar PMID:25741868; ISO from CTD PMID:28191889
- Naa10: ISO from ClinVar PMID:25099252
- Naa15: ISO from ClinVar PMID:25741868
- Nacc1: ISO from ClinVar PMID:25741868
- Nalcn: ISO from ClinVar PMID:25741868
- Nbas: ISO from ClinVar PMID:25741868
- Nbea: ISO from ClinVar PMID:25741868
- Nckap1: ISO from ClinVar PMID:25741868; ISO from CTD PMID:28191889
- Ndufb11: ISO from ClinVar PMID:25741868
- Ndufs1: ISO from ClinVar PMID:25741868
- Nexmif: ISO from ClinVar PMID:25741868; ISO from CTD PMID:29942082
- Nfe2l3: ISO from ClinVar PMID:25741868
- Nfia: ISO from ClinVar PMID:25741868
- Nfib: ISO from ClinVar PMID:25741868
- Nfix: ISO from ClinVar PMID:25741868
- Ngly1 (N-glycanase 1): ISO from ClinVar PMID:25741868
- Nipal3: ISO from ClinVar PMID:25741868
- Nipbl: ISO from ClinVar PMID:25741868
- Nlgn3: ISO from ClinVar PMID:25741868
- Nptn: ISO from ClinVar PMID:25741868
- Nr2f2: ISO from ClinVar PMID:25741868
- Nr4a2: ISO from ClinVar PMID:25741868
- Nras: ISO from ClinVar PMID:25741868
- Nrde2: ISO from ClinVar PMID:25741868
- Nrxn1: ISO from ClinVar PMID:25741868
- Nsd1: ISO from ClinVar PMID:25741868
- Nsd2: ISO from ClinVar PMID:25741868
- Ntng2: ISO from ClinVar PMID:25741868
- Ntrk1: ISO from ClinVar PMID:25741868
- Opa1: ISO from ClinVar PMID:25741868
- Osgep: ISO from ClinVar PMID:25741868
- Otud7a: ISO from ClinVar PMID:25741868
- Oxt: ISO from ClinVar PMID:25741868
- Pabpc1: ISO from ClinVar PMID:25741868
- Pah: ISO from ClinVar PMID:10479481
- Pak1: ISO from ClinVar PMID:25741868
- Palb2 (partner and localizer of BRCA2): ISO from ClinVar PMID:25741868
- Pard3b: ISO from CTD PMID:28191889
- Parp6: ISO from ClinVar PMID:25741868
- Pax3: ISO from ClinVar PMID:25741868
- Pax5: ISO from ClinVar; ISO from CTD PMID:28191889
- Pcbd2: ISO from ClinVar PMID:25741868
- Pcbp1: ISO from ClinVar PMID:25741868
- Pdha1 (pyruvate dehydrogenase E1 subunit alpha 1): ISO from ClinVar PMID:10679936
- Pdlim4 (PDZ and LIM domain 4): ISO from ClinVar PMID:25741868
- Pgap1: ISO from ClinVar PMID:25741868
- Phf2: ISO from ClinVar PMID:25741868; ISO from CTD PMID:28191889
- Phf3: ISO from ClinVar PMID:25741868
- Phf6: ISO from ClinVar PMID:12415272
- Piga (phosphatidylinositol glycan anchor biosynthesis, class A): ISO from ClinVar PMID:19377476
- Pik3cd: ISO from ClinVar PMID:25741868
- Plxna1: ISO from ClinVar PMID:34054129
- Plxna3 (plexin A3): ISO from ClinVar PMID:25741868
- Plxnb1 (plexin B1): ISO from CTD PMID:28191889
- Plxnb3: ISO from ClinVar PMID:25741868
- Pnpt1: ISO from ClinVar PMID:11080643
- Pogz: ISO from ClinVar PMID:25741868; ISO from CTD PMID:28191889
- Polr2a: ISO from ClinVar PMID:24033266
- Polr3b: ISO from ClinVar PMID:22036172
- Polrmt: ISO from ClinVar PMID:25741868
- Ppm1d: ISO from CTD PMID:28191889
- Ppp2r1a: ISO from ClinVar PMID:25741868
- Ppp2r5c: ISO from ClinVar PMID:25741868
- Ppp2r5d: ISO from CTD PMID:28191889
- Ppp3r1: ISO from ClinVar PMID:25741868
- Ppp5c: ISO from ClinVar PMID:25363768
- Pptc7: ISO from ClinVar PMID:25741868
- Prkaca: ISO from ClinVar PMID:25741868
- Prmt9: ISO from ClinVar PMID:25741868
- Prokr2 (prokineticin receptor 2): ISO from ClinVar PMID:25741868
- Prpf8: ISO from ClinVar PMID:22039234
- Psmc3: ISO from ClinVar PMID:25741868
- Psmc5: ISO from ClinVar PMID:25741868
- Psmd12: ISO from ClinVar PMID:25741868
- Psmf1: ISO from ClinVar PMID:25741868
- Ptchd1: ISO from ClinVar PMID:25741868
- Pten: ISO from CTD PMID:28191889
- Ptger4: ISO from ClinVar PMID:25741868
- Ptk7: ISO from CTD PMID:28191889
- Ptpn11: ISO from ClinVar PMID:11992261; ISO from CTD PMID:28191889
- Ptpn23: ISO from ClinVar PMID:25741868
- Ptpn4: ISO from ClinVar PMID:16757948
- Ptprd: ISO from ClinVar PMID:25741868
- Pura: ISO from ClinVar PMID:25741868; ISO from CTD PMID:29942082
- Rab11b: ISO from ClinVar PMID:25741868
- Rab3c: ISO from ClinVar PMID:25741868
- Rai1: ISO from ClinVar PMID:25741868
- Ralgapb: ISO from ClinVar PMID:25741868
- Rbfox1: ISO from ClinVar PMID:25741868
- Reln (reelin): ISO from ClinVar PMID:25741868
- Rfx3: ISO from ClinVar PMID:25741868
- Rims1: ISO from CTD PMID:28191889
- Rnf170: ISO from ClinVar PMID:25741868
- Rnu4-2: ISO from ClinVar PMID:25741868
- Rnu5a1 (RNA, U5A small nuclear 1): ISO from ClinVar PMID:25741868
- Rnu5b1: ISO from ClinVar PMID:25741868
- Rnu6atac: ISO from ClinVar PMID:25741868
- Rttn: ISO from ClinVar PMID:25741868
- Sacs: ISO from ClinVar PMID:18465152
- Satb1: ISO from ClinVar PMID:25741868
- Satb2: ISO from ClinVar PMID:24884844
- Saxo6 (stabilizer of axonemal microtubules 6): ISO from ClinVar PMID:25741868
- Scaf4: ISO from ClinVar PMID:25741868
- Scamp5: ISO from ClinVar PMID:25741868
- Scn1a: ISO from CTD PMID:29942082
- Scn2a: ISO from ClinVar PMID:25741868; ISO from CTD PMID:28191889
- Scn3a: ISO from ClinVar PMID:25741868
- Scn8a: ISO from ClinVar PMID:24888894; ISO from CTD PMID:29942082
- Sema3b: ISO from ClinVar PMID:25741868
- Serpina1 (serpin family A member 1): ISO from ClinVar PMID:12034572
- Setbp1: ISO from ClinVar PMID:25741868; ISO from CTD PMID:28191889
- Setd1a: ISO from ClinVar PMID:25741868
- Setd1b (SET domain containing 1B, histone lysine methyltransferase): ISO from ClinVar PMID:25741868
- Setd2: ISO from ClinVar PMID:25741868; ISO from CTD PMID:28191889
- Setd5 (SET domain containing 5): ISO from ClinVar PMID:23020937; ISO from CTD PMID:28191889
- Sf1: ISO from ClinVar PMID:25741868
- Sf3b1: ISO from ClinVar PMID:25741868
- Shank1 (SH3 and multiple ankyrin repeat domains 1): ISO from ClinVar PMID:10433269
- Shank2: ISO from ClinVar PMID:20473310
- Shank3: ISO from ClinVar PMID:25741868
- Shmt2: ISO from ClinVar PMID:25741868
- Sin3a: ISO from ClinVar PMID:25741868
- Sin3b: ISO from ClinVar PMID:25741868
- Sirt6: ISO from ClinVar PMID:25741868
- Ski: ISO from ClinVar PMID:23023332
- Slc22a5: ISO from ClinVar PMID:11001791
- Slc35a2: ISO from ClinVar PMID:25741868
- Slc35f1 (solute carrier family 35, member F1): ISO from ClinVar PMID:25741868
- Slc44a1: ISO from ClinVar PMID:25741868
- Slc6a1: ISO from ClinVar PMID:25741868; ISO from CTD PMID:28191889
- Slc6a3: ISO from ClinVar PMID:10889530
- Slc6a8: ISO from ClinVar PMID:25741868
- Slc9a6: ISO from ClinVar PMID:25741868
- Smarca1: ISO from ClinVar PMID:25741868
- Smarca2: ISO from ClinVar PMID:25741868
- Smarca4: ISO from ClinVar PMID:25741868
- Smarca5: ISO from ClinVar PMID:25741868
- Smarcc2: ISO from ClinVar PMID:25741868
- Smarcd1: ISO from ClinVar PMID:25741868
- Smc1a: ISO from ClinVar PMID:17273969; ISO from CTD PMID:29942082
- Smc3: ISO from ClinVar PMID:25741868; ISO from CTD PMID:28191889
- Smcr8 (SMCR8-C9orf72 complex subunit): ISO from ClinVar PMID:25741868
- Smpd1: ISO from ClinVar PMID:22796693
- Snap25: ISO from ClinVar PMID:15044754; ISO from CTD PMID:29942082
- Snx14: ISO from ClinVar PMID:25439728
- Sox4: ISO from ClinVar PMID:25741868
- Sox6: ISO from ClinVar PMID:25741868
- Sp9: ISO from ClinVar PMID:25741868
- Spast: ISO from ClinVar PMID:25741868; ISO from CTD PMID:28191889
- Sptan1: ISO from ClinVar PMID:25741868
- Sptbn1: ISO from ClinVar PMID:25741868
- Srcap: ISO from ClinVar PMID:25741868; ISO from CTD PMID:28191889
- Srgap3: ISO from CTD PMID:28191889
- Srpk3: ISO from ClinVar PMID:25741868
- Srrm2: ISO from ClinVar PMID:25741868
- Ssbp3 (single stranded DNA binding protein 3): ISO from ClinVar PMID:25741868
- Stag1: ISO from ClinVar PMID:25741868
- Stag2: ISO from ClinVar PMID:25741868
- Stx1a: ISO from ClinVar PMID:25741868
- Stx1b: ISO from ClinVar PMID:25741868
- Stxbp1: ISO from CTD PMID:28191889
- Sufu: ISO from ClinVar PMID:25741868
- Supt16h: ISO from ClinVar PMID:25741868
- Suz12: ISO from ClinVar PMID:25741868
- Syn1: ISO from ClinVar PMID:25741868
- Syncrip: ISO from ClinVar PMID:25741868
- Syne1: ISO from ClinVar PMID:28492532
- Syngap1: ISO from CTD PMID:28191889
- Syt1: ISO from ClinVar PMID:25741868
- Taf4: ISO from ClinVar PMID:25741868
- Tanc2: ISO from ClinVar; ISO from CTD PMID:28191889
- Taok1: ISO from ClinVar PMID:25741868
- Taok2: ISO from ClinVar PMID:25741868
- Taok3: ISO from ClinVar PMID:25741868
- Tars2: ISO from ClinVar PMID:25741868
- Tbck: ISO from ClinVar PMID:25741868
- Tbl1xr1: ISO from CTD PMID:28191889
- Tbl2 (transducin (beta)-like 2): ISO from ClinVar PMID:25741868
- Tbr1: ISO from ClinVar PMID:25232744; ISO from CTD PMID:28191889
- Tbx6: ISO from ClinVar PMID:25741868; ISO from ClinVar PMID:28492532
- Tcf20: ISO from ClinVar PMID:25741868; ISO from ClinVar PMID:30739909
- Tcf4: ISO from CTD PMID:28191889
- Tcf7: ISO from ClinVar PMID:25741868
- Tcf7l2: ISO from ClinVar PMID:25741868; ISO from CTD PMID:28191889
- Tecpr2: ISO from ClinVar PMID:25741868
- Tenm2 (teneurin transmembrane protein 2): ISO from ClinVar PMID:25741868
- Tet3: ISO from ClinVar PMID:25741868
- Tfe3: ISO from ClinVar PMID:25741868
- Thg1l: ISO from ClinVar PMID:25741868
- Thoc2: ISO from ClinVar PMID:25741868
- Thra (thyroid hormone receptor alpha): ISO from ClinVar PMID:25741868
- Tlk2: ISO from ClinVar PMID:25741868
- Tmem70: ISO from ClinVar PMID:17576681
- Tnfaip8: ISO from ClinVar PMID:25741868
- Tnrc6b: ISO from ClinVar PMID:25741868; ISO from CTD PMID:28191889
- Top2b: ISO from ClinVar PMID:25741868
- Tpo: ISO from ClinVar PMID:11874711
- Trappc6a: ISO from ClinVar PMID:25741868
- Trio: ISO from ClinVar PMID:25741868; ISO from CTD PMID:28191889
- Trip12: ISO from ClinVar PMID:25741868; ISO from CTD PMID:28191889
- Trpc1: ISO from ClinVar PMID:25741868
- Trpm3 (transient receptor potential cation channel, subfamily M, member 3): ISO from ClinVar PMID:25741868
- Trpv4: ISO from ClinVar PMID:25741868
- Trrap: ISO from ClinVar PMID:25741868
- Tsc2: ISO from ClinVar PMID:25741868
- Tshz3: ISO from ClinVar PMID:25741868
- Tspoap1: ISO from ClinVar PMID:25741868
- Tti1: ISO from ClinVar PMID:25741868
- Tuba1a: ISO from ClinVar PMID:18414213
- Tubb2a: ISO from ClinVar PMID:25741868
- Tubb3: ISO from ClinVar PMID:25741868
- Tusc3: ISO from ClinVar PMID:25741868
- Ubap2l: ISO from ClinVar PMID:25741868
- Ube3c: ISO from ClinVar PMID:25741868
- Ube4a: ISO from ClinVar PMID:25741868
- Ubr4: ISO from ClinVar PMID:25741868
- Ubr5: ISO from ClinVar PMID:25741868
- Unc13a: ISO from ClinVar PMID:25741868
- Unc79: ISO from ClinVar PMID:25741868
- Unc80 (unc-80 subunit of NALCN channel complex): ISO from ClinVar PMID:25741868
- Upf3b: ISO from ClinVar PMID:25741868
- Usp7: ISO from ClinVar PMID:25741868
- Usp9x: ISO from ClinVar PMID:25741868
- Vamp2: ISO from ClinVar PMID:25741868
- Vars2: ISO from ClinVar PMID:25741868
- Vldlr: ISO from ClinVar PMID:25741868
- Vps13d: ISO from ClinVar PMID:25741868
- Vps25: ISO from ClinVar PMID:25741868
- Vps26c: ISO from ClinVar PMID:25741868
- Vps53: ISO from ClinVar PMID:25741868
- Wac: ISO from ClinVar PMID:25741868; ISO from CTD PMID:28191889
- Wapl: ISO from ClinVar PMID:25741868
- Wbp4: ISO from ClinVar PMID:25741868
- Wdfy3: ISO from ClinVar PMID:25741868; ISO from CTD PMID:28191889
- Wdr45: ISO from CTD PMID:28191889
- Wdr47 (WD repeat domain 47): ISO from ClinVar PMID:25741868
- Wdr5 (WD repeat domain 5): ISO from ClinVar PMID:25741868
- Wfs1: ISO from ClinVar PMID:25741868
- Wwox: ISO from ClinVar PMID:16199547
- Xpo1: ISO from ClinVar PMID:25741868
- Xrcc4: ISO from ClinVar PMID:25741868
- Xrn1: ISO from ClinVar PMID:25741868
- Ypel3: ISO from ClinVar PMID:25741868
- Ywhaz: ISO from ClinVar PMID:25741868
- Yy1: ISO from ClinVar PMID:25741868
- Zbtb20: ISO from ClinVar PMID:25741868
- Zbtb34: ISO from ClinVar PMID:25741868
- Zc3h4: ISO from CTD PMID:28191889
- Zdhhc9: ISO from ClinVar PMID:25741868
- Zeb2: ISO from ClinVar PMID:25741868
- Zfhx3: ISO from ClinVar PMID:25741868
- Zfhx4: ISO from ClinVar PMID:16946494
- Zfp236 (zinc finger protein 236): ISO from ClinVar PMID:25741868
- Zfp292: ISO from ClinVar PMID:25741868; ISO from CTD PMID:28191889
- Zfp496: ISO from ClinVar PMID:25741868
- Zfp536: ISO from ClinVar PMID:25741868
- Zmiz1 (zinc finger, MIZ-type containing 1): ISO from ClinVar PMID:25741868
- Zmym2: ISO from ClinVar PMID:25741868
- Zmym3: ISO from ClinVar PMID:25741868
- Zmynd11: ISO from ClinVar PMID:25741868
- Zmynd8: ISO from ClinVar PMID:23647072
- Zswim6: ISO from ClinVar PMID:25741868

Genes annotated directly: ISO from ClinVar (52):
- Smarcad1 (SNF2 related chromatin remodeling ATPase with DExD box 1)
- Gatad2b (GATA zinc finger domain containing 2B)
- Jarid2 (jumonji and AT-rich interaction domain containing 2)
- Kansl1 (KAT8 regulatory NSL complex subunit 1)
- Prmt7 (protein arginine methyltransferase 7)
- Hivep2 (HIVEP zinc finger 2)
- Taf8 (TATA-box binding protein associated factor 8)
- Pds5a (PDS5 cohesin associated factor A)
- Cacna1d (calcium voltage-gated channel subunit alpha1 D)
- Asxl1 (ASXL transcriptional regulator 1)
- Ttbk1 (tau tubulin kinase 1)
- Hcfc1 (host cell factor C1)
- Dnhd1 (dynein heavy chain domain 1)
- Phactr1 (phosphatase and actin regulator 1)
- Pak3 (p21 (RAC1) activated kinase 3)
- Gpt2 (glutamic--pyruvic transaminase 2)
- Ptprq (protein tyrosine phosphatase, receptor type, Q)
- Zbtb18 (zinc finger and BTB domain containing 18)
- Smg7 (SMG7 nonsense mediated mRNA decay factor)
- Srrm1 (serine and arginine repetitive matrix 1)
- Kdm6b (lysine demethylase 6B)
- Senp8 (SUMO peptidase family member, NEDD8 specific)
- Mn1 (MN1 proto-oncogene, transcriptional regulator)
- Ddx10 (DEAD-box helicase 10)
- Fbn2 (fibrillin 2)
- U2af2 (U2 small nuclear RNA auxiliary factor 2)
- Hdac4 (histone deacetylase 4)
- Iqsec1 (IQ motif and Sec7 domain ArfGEF 1)
- Dhx34 (DExH-box helicase 34)
- Bptf (bromodomain PHD finger transcription factor)
- Nfe2l2 (NFE2 like bZIP transcription factor 2)
- Cnnm2 (cyclin and CBS domain divalent metal cation transport mediator 2)
- Cdh4 (cadherin 4)
- Irf2bpl (interferon regulatory factor 2 binding protein-like)
- Tfap2a (transcription factor AP-2 alpha)
- Kctd7 (potassium channel tetramerization domain containing 7)
- Wnk3 (WNK lysine deficient protein kinase 3)
- Bcl11a (BCL11 transcription factor A)
- Msl3 (MSL complex subunit 3)
- Ptpn6 (protein tyrosine phosphatase, non-receptor type 6)
- Pou3f3 (POU class 3 homeobox 3)
- Huwe1 (HECT, UBA and WWE domain containing E3 ubiquitin protein ligase 1)
- Arx (aristaless related homeobox)
- Tp73 (tumor protein p73)
- Nus1 (NUS1 dehydrodolichyl diphosphate synthase subunit)
- Abl1 (ABL proto-oncogene 1, non-receptor tyrosine kinase)
- Dpp6 (dipeptidyl peptidase like 6)
- Fmn2 (formin 2)
- Gabra1 (gamma-aminobutyric acid type A receptor subunit alpha 1)
- Dynlt4 (dynein light chain Tctex-type 4)
- Plekhg2 (pleckstrin homology and RhoGEF domain containing G2)
- Col11a1 (collagen type XI alpha 1 chain)

Identifier: DOID:9004429
Synonyms: child mental disorder; child mental disorders; disorders usually diagnosed in infancy, childhood or adolescence; Mental Disorders Diagnosed in Childhood; NEURODEVELOPMENTAL ABNORMALITY; neurodevelopmental disorder
Parent terms: is a disease of mental health; is a Developmental Disease
Child terms with annotated genes: pervasive developmental disorder (1430); hypomyelinating leukodystrophy 8 (2); neuronal ceroid lipofuscinosis 15 (1); neurodevelopmental disorder with cataracts, poor growth, and dysmorphic facies (1); Hengel-Maroofian-Schols syndrome (1); neurodevelopmental disorder with short stature, prominent forehead, and feeding difficulties (1); neurodevelopmental disorder with hypotonia and speech delay (1); Halperin-Birk syndrome (1); neurodevelopmental disorder with cardiomyopathy, spasticity, and brain abnormalities (1); neurodevelopmental disorder with seizures and gingival overgrowth (1); Nil-Deshwar neurodevelopmental syndrome (1); STAD syndrome (1); leukodystrophy and cerebellar atrophy (1); neurodevelopmental disorder with ataxia and brain abnormalities (1); neurodevelopmental disorder with hypotonia, poor growth, dysmorphic facies, and agammaglobulinemia (1); Tayoun-Maawali syndrome (1); aplasia cutis-enamel dysplasia syndrome (1); congenital myelofibrosis with anemia, neutropenia, developmental delay, and ocular abnormalities (1); neurodevelopmental disorder with regression, abnormal movements, loss of speech, and seizures (1); Harel-Yoon syndrome (1); Stolerman neurodevelopmental syndrome (2); Alkuraya-Kucinskas syndrome (1); Shukla-Vernon syndrome (1); neurodevelopmental disorder with involuntary movements (2); intellectual disability (1807); separation anxiety disorder (2); communication disorder (496); stereotypic movement disorder (83); tic disorder (20); mutism (16); learning disability (171); NEURODEVELOPMENTAL DISORDER WITH HYPERKINETIC MOVEMENTS AND DYSKINESIA (1); NEURODEVELOPMENTAL DISORDER WITH HYPOTONIA, SEIZURES, AND ABSENT LANGUAGE (3); Neurodevelopmental Disorder with Impaired Speech and Hyperkinetic Movements (1); Khan-Khan-Katsanis Syndrome (1); NEURODEVELOPMENTAL DISORDER WITH MICROCEPHALY, SEIZURES, AND NEONATAL CHOLESTASIS (1); Lopes-Maciel-Rodan Syndrome (1); Neurodevelopmental Disorder with Seizures and Speech and Walking Impairment (1); Neurodevelopmental Disorder with Microcephaly, Epilepsy, and Hypomyelination (1); ENDOVE SYNDROME, LIMB-BRAIN TYPE (1); CEBALID Syndrome (2); NEURODEVELOPMENTAL DISORDER WITH DYSMORPHIC FACIES, SLEEP DISTURBANCE, AND BRAIN ABNORMALITIES (1); Neurodevelopmental Disorder with Growth Retardation, Dysmorphic Facies, and Corpus Callosum Abnormalities (1); USMANI-RIAZUDDIN SYNDROME, AUTOSOMAL DOMINANT (1); NEURODEVELOPMENTAL DISORDER WITH HYPOTONIA AND VARIABLE INTELLECTUAL AND BEHAVIORAL ABNORMALITIES (3); DWORSCHAK-PUNETHA NEURODEVELOPMENTAL SYNDROME (1); LI-GHORBANI-WEISZ-HUBSHMAN SYNDROME (1); NEURODEVELOPMENTAL DISORDER WITH DYSMORPHIC FACIES AND DISTAL SKELETAL ANOMALIES (1); Neurodevelopmental Disorder with Seizures and Brain Abnormalities (1); Hao-Fountain Syndrome (2); Immunoskeletal Dysplasia with Neurodevelopmental Abnormalities (1); Neurodevelopmental Disorder with Hypotonia and Cerebellar Atrophy, with or without Seizures (1); neurodevelopmental disorder with microcephaly, arthrogryposis, and structural brain anomalies (6); NEURODEVELOPMENTAL DISORDER WITH CEREBRAL ATROPHY AND VARIABLE FACIAL DYSMORPHISM (1); Nabais Sa-de Vries Syndrome, Type 1 (1); NEURODEVELOPMENTAL DISORDER WITH HYPOTONIA AND DYSMORPHIC FACIES (1); NEURODEVELOPMENTAL DISORDER WITH DYSMORPHIC FACIES AND SKELETAL AND BRAIN ABNORMALITIES (1); NEURODEVELOPMENTAL DISORDER WITH HEARING LOSS AND SPASTICITY (1); Okur-Chung Neurodevelopmental Syndrome (1); NEURODEVELOPMENTAL DISORDER WITH ABSENT LANGUAGE AND VARIABLE SEIZURES (1)
